SP4 (Sp4 transcription factor)
Homo sapiens, ChEA3 tissue library, circulatory

Content: genes co-expressed with the factor in samples of this tissue

Co-expressed genes (300):
ZBTB10, MORC3, CENPC, REST, MAPK8, GABPB1, ZNF426, ELF2, ZNF33B, N4BP2, TDRD3, QRSL1, CHD1, MPHOSPH9, DENND4A, PAPOLG, CTDSPL2, RC3H1, DYRK1A, ITSN2, RMND5A, PPP4R3A, TMEM170A, MGA, CNTLN,
SMAD4, SANBR, AFTPH, NAA16, ZNF644, PLEKHF2, TRIM13, RRN3P1, SLF2, USP25, FOXN2, PCF11, ZDHHC21, ZNF254, ATL2, PTPN4, ATAD2B, ZBTB34, PELI1, MAP3K1, ATF2, MTHFD2L, FAM76B, PPP1R15B, CLK4,
GPALPP1, ATE1, RSPRY1, PKN2, KIF27, ABCA5, SSTR2, TNRC6B, ZNF451, WNK3, USP3, NPAT, ZNF124, GPBP1L1, RBM27, BNIP2, MBTD1, DENND6A, LCORL, PCMTD2, DCAF16, AFG2A, ZNF606, RPS6KA5, KLHL3,
ERBIN, DDX6, POC1B, CDC5L, HIF3A, SULT1C2, ANGEL2, ZNF611, CREBRF, ZFYVE16, CLK1, ZNF570, HECA, RC3H2, ZNF493, ZNF200, KLHL24, RUFY2, FRYL, CNOT2, FGD4, PCM1, GPBP1, SUGT1, P2RX7,
CEP295, RIT1, SNRPGP4, ARL5B, ACVR2B, TACC1, BDP1, PHIP, LRIG2, CHD7, ARID2, MATR3, RIF1, KATNBL1, CLPX, MED17, XRN1, TNFAIP8, TULP4, MYNN, PTBP3, ZNF383, RFTN2, FAM204A, ZNF555,
SLC25A53, PLEKHA1, ORC2, ABRAXAS1, ARIH1, ZNF704, MSL2, SRFBP1, CEP112, ANKRD26, USP6NL, ZFX, AGTPBP1, ZNF24, INTS2, ZNF638, ZNF43, EPB41L4A, KANK1, ZNF713, ARPP19, CNKSR3, ZMYM5, GTF2IRD2, YPEL2,
SKIL, ZNF234, PRR14L, INO80D, MED13, AGO4, EIF4E3, RLF, MGAT4A, THUMPD1, RSBN1, ZNF557, ZNF273, RBM12B, KLF12, TAF8, NAA30, SGIP1, FBXO48, ANKRD36C, ARFGEF1, ETNK1, RAP2A, ZNF407, DCP2,
LCOR, PBRM1, PELI2, FSD2, SIKE1, BAZ2B, DENND4C, PTBP2, PIAS2, PPP6R3, PUS10, ZBTB44, UBE2Q2P2, UBE2D3, RASGEF1B, CHML, EXOC8, CUL5, CFAP54, KAT6A, ATF7IP, SCLT1, NCBP3, SWT1, TOR1AIP2,
ZNF224, ZYG11B, ATRX, PLEKHG1, GMEB1, DISC1, PDS5B, PTGR3, ETV3, IPMK, RAPGEF6, FBXL4, RP11-32P22.1, ZNF486, ZFP62, HACE1, ABL2, ETFBKMT, ERCC6L2, FMR1, FBXL20, PLD1, KLHL23, NSD3, PRKX,
NUP43, ZNF568, CDC14A, CLASP1, UBXN2A, RORA, CCDC66, ZNF490, SIRT5, ZNF708, PPM1K, PEX13, UBXN7, SLX4IP, CEP76, HERC1, CTD-2262B20.1, ZC3H6, MRPL42, CTD-2245F17.3, RAPGEF2, ZNF264, ZNF678, ERCC4, SCAF8,
ZNF765, TMOD3, FGF18, AC159540.14, ZNF891, ZNF546, KBTBD2, DCUN1D1, RO60, SAG, ZNF236, USP31, KIAA1586, CEP152, XIAP, THAP5, ODF2L, ZNF250, ZNF28, TRIM33, AEBP2, HMGB1P41, ANKRD36, CEP57, ZNF567,
ZBTB11, SOS2, ZNF91, MDM4, RP11-382A20.3, WDFY3, ZNF791, ZNF674, INSR, ZNF654, LNX2, MMS22L, CRBN, TMEM65, GDAP2, PDS5A, ATAD5, OTUD4P1, RIC3, AKT3, MED21, USP37, NCK1, ZNF527, TENT4B
